GO term: acireductone dioxygenase [iron(II)-requiring] activity
Species: Mus musculus
Database: Gene Ontology annotations
Description: Catalysis of the reaction: 1,2-dihydroxy-5-(methylthio)pent-1-en-3-one + O2 = 4-methylthio-2-oxobutanoate + formate + H+.
Identifier: GO:0010309
Synonyms: 1,2-dihydroxy-3-keto-5-methylthiopentene dioxygenase activity; acireductone dioxygenase (Fe2+-requiring) activity
Parent terms: is a oxidoreductase activity, acting on single donors with incorporation of molecular oxygen, incorporation of two atoms of oxygen
Aspect: molecular function
Evidence codes: IBA biological aspect of ancestor; IDA direct assay; IEA electronic annotation; ISO sequence orthology

Genes annotated directly (1):
- Adi1 (acireductone dioxygenase 1): enables, IDA PMID:26858196; IEA; IBA; ISO
